Organism: Mus musculus
Source: miEAA, GO Annotations indirect mature

microRNAs (4):
mmu-miR-149-5p, mmu-miR-3105-5p, mmu-miR-335-3p, mmu-miR-425-5p

microRNA set: antigen processing and presentation of endogenous antigen (GO:0019883)
